Organism: Sus scrofa
Source: Gene Ontology annotations
Aspect: biological process
Evidence codes: IEA electronic annotation

Genes annotated directly (1):
- NLGN1 (neuroligin 1): involved in, IEA

GO term: NMDA glutamate receptor clustering
The receptor clustering process in which N-methyl-D-aspartate (NMDA) receptors are localized to distinct domains in the cell membrane.
Identifier: GO:0097114
Synonyms: N-methyl-D-aspartate receptor clustering; NMDA receptor clustering
Parent terms: is a neurotransmitter-gated ion channel clustering; part of postsynaptic membrane organization
